GO term: netrin receptor binding
Species: Macaca mulatta
Database: Gene Ontology annotations
Description: Binding to a netrin receptor.
Identifier: GO:1990890
Parent terms: is a signaling receptor binding
Aspect: molecular function
Evidence codes: IEA electronic annotation

Genes annotated directly (2):
- DSCAM (DS cell adhesion molecule): enables, IEA
- TUBB3 (tubulin beta 3 class III): enables, IEA
